# long curved microtubules

Organism: Schizosaccharomyces pombe
Source: PomBase single-locus phenotype annotations

A physical cellular phenotype observed in the vegetative growth phase of the life cycle in which cells form microtubules that are longer than normal and are curved, i.e. follow a smooth bend rather than a straight line.

Genes whose perturbation gives this phenotype (2):
- klp5 (kinesin-8 family plus-end directed microtubule motor Klp5): klp5delta (deletion, cell growth assay) PMID:11967147
- klp6 (kinesin-8 family plus-end directed microtubule motor Klp6): klp6delta (deletion, cell growth assay) PMID:11967147

Identifier: FYPO:0004863
Synonyms: elongated curved microtubules; long curved microtubules during vegetative growth; microtubule organization defects, long curved microtubules
Parent terms: is a abnormal microtubule cytoskeleton morphology during vegetative growth
